Organism: Homo sapiens
Source: Alliance of Genome Resources disease annotations
Evidence codes: IAGP association of genotype and phenotype

Associated genes (1):
- TBL1XR1 (TBL1X/Y related 1): implicated, IAGP

Disease: autosomal dominant intellectual developmental disorder 41
An autosomal dominant intellectual developmental disorder that has material basis in an autosomal dominant mutation of the TBL1XR1 gene on chromosome 3q26.32.
Identifier: DOID:0070071
Synonyms: autosomal dominant mental retardation 41; autosomal dominant non-syndromic intellectual disability 41; INTELLECTUAL DISABILITY, AUTOSOMAL DOMINANT 41; MRD41
Parent terms: is a autosomal dominant intellectual developmental disorder
